# mitochondrion-derived vesicle

Organism: Homo sapiens
Source: Gene Ontology annotations
Aspect: cellular component
Evidence codes: IDA direct assay

A vesicle derived via budding from a mitochondrion. These vesicles often contain inner membrane and, much more rarely, cristae.

Genes annotated directly (3):
- VPS35 (VPS35 retromer complex component): located in, IDA PMID:26618722
- DNM1L (dynamin 1L): colocalizes with, IDA PMID:26618722
- PRKN (parkin RBR E3 ubiquitin protein ligase): colocalizes with, IDA (existence overlaps mitochondrion to lysosome vesicle-mediated transport) PMID:24446486

Identifier: GO:0099073
Synonyms: MDV
Parent terms: is a cytoplasmic vesicle
